# left/right pattern formation

Organism: Gallus gallus
Source: Gene Ontology annotations
Aspect: biological process
Evidence codes: IEA electronic annotation

The pattern specification process that results in the subdivision of the left/right axis in space to define an area or volume in which specific patterns of cell differentiation will take place or in which cells interpret a specific environment.

Genes annotated directly (2):
- DNAAF1 (dynein axonemal assembly factor 1): involved in, IEA
- ZIC3 (Zic family member 3): involved in, IEA

Further genes annotated to more specific terms (31):
- CFAP45 (cilia and flagella associated protein 45)
- CCDC40 (coiled-coil domain containing 40)
- CFC1 (cripto, FRL-1, cryptic family 1)
- IHH (indian hedgehog)
- PKD2 (polycystin 2, transient receptor potential cation channel)
- PIERCE1 (piercer of microtubule wall 1)
- NOTCH2 (notch 2)
- NPHP3 (nephrocystin 3)
- ALDH1A2 (aldehyde dehydrogenase 1 family member A2)
- CCDC103 (coiled-coil domain containing 103)
- ASB2 (ankyrin repeat and SOCS box containing 2)
- TBX20 (T-box 20)
- DVL1 (dishevelled segment polarity protein 1)
- DNAI1 (dynein axonemal intermediate chain 1)
- LRRIQ1 (leucine rich repeats and IQ motif containing 1)
- DAW1 (dynein assembly factor with WD repeats 1)
- VANGL2 (VANGL planar cell polarity protein 2)
- SHH (sonic hedgehog)
- CER1 (cerberus 1, DAN family BMP antagonist)
- FOXJ1 (forkhead box J1)
- LRRC6 (leucine rich repeat containing 6)
- CCDC39 (coiled-coil domain containing 39)
- NEK8 (NIMA related kinase 8)
- OFD1 (OFD1, centriole and centriolar satellite protein)
- ENKUR (enkurin, TRPC channel interacting protein)
- NOTCH1 (notch 1)
- GATA4 (GATA binding protein 4)
- SMO (smoothened, frizzled class receptor)
- DLL1 (delta like canonical Notch ligand 1)
- ATVR1 (serine/threonine-protein kinase receptor)
- PITX2 (paired like homeodomain 2)

Identifier: GO:0060972
Parent terms: is a regionalization
Child terms with annotated genes: determination of left/right symmetry (33); left/right axis specification (4)
